Set: colorectal neoplasms; neutropenia
Species: Homo sapiens
Database: Harmonizome dataset GAD Gene-Disease Associations
Description: disease cluster belonging to disease group cancer (Genetic Association Database)
Set type: disease
Association: gene-disease associations curated from genetic association studies
Measurement: genetic association by data aggregation from genome-wide association and other genetic association studies

Genes (12):
UGT1A7 HNF1A CYP3A4 CES2 CYP3A5 ABCG2 ABCC2 UGT1A9 UGT1A1 ABCB1 SLCO1B1 ABCC1
